Therapeutic Target Database, clinical trial target

Drugs by highest clinical status
Phase 2/3: NT-501 (modulator)
Phase 1: PegCNTF (agonist)

Function: The alpha subunit provides the receptor specificity. Binds to CNTF.
Class: Cytokine receptor
Synonyms: Ciliary neurotrophic factor receptor subunit alpha; CNTFR-alpha; CNTFR alpha; CNTF receptor subunit alpha
Gene: CNTFR
Target: Ciliary neurotrophic factor receptor alpha (CNTFR)
